Organism: Homo sapiens
Source: Human Phenotype Ontology gene annotations

Genes with this phenotype in their diseases (23):
- XYLT2 (xylosyltransferase 2): autosomal recessive inherited pseudoxanthoma elasticum (OMIM:264800, 17/50)
- CFI (complement factor I): Autosomal dominant drusen (ORPHA:75376, occasional); age related macular degeneration 13 (OMIM:615439, 10/20)
- XYLT1 (xylosyltransferase 1): autosomal recessive inherited pseudoxanthoma elasticum (OMIM:264800, 17/50)
- EFEMP1 (EGF-like fibulin extracellular matrix protein 1): Autosomal dominant drusen (ORPHA:75376, occasional)
- HLA-A (major histocompatibility complex, class I, A): Birdshot chorioretinopathy (ORPHA:179, occasional)
- FBN2 (fibrillin 2): macular degeneration, early-onset (OMIM:616118, 1/4)
- FBLN1 (fibulin 1): FBLN1-related developmental delay-central nervous system anomaly-syndactyly syndrome (ORPHA:404451, frequent)
- CLCN2 (chloride voltage-gated channel 2): leukoencephalopathy with mild cerebellar ataxia and white matter edema (OMIM:615651, 1/6)
- AGXT (alanine--glyoxylate aminotransferase): primary hyperoxaluria type 1 (OMIM:259900)
- PRPH2 (peripherin 2): patterned macular dystrophy 1 (OMIM:169150, very rare); vitelliform macular dystrophy 3 (OMIM:608161, very rare)
- FBLN5 (fibulin 5): macular degeneration, age-related, 3 (OMIM:608895)
- ENPP1 (ectonucleotide pyrophosphatase/phosphodiesterase 1): Generalized arterial calcification of infancy (ORPHA:51608, very rare); Pseudoxanthoma elasticum (ORPHA:758, occasional)
- HMCN1 (hemicentin 1): age related macular degeneration 1 (OMIM:603075, very rare)
- CHM (CHM Rab escort protein): Choroideremia (ORPHA:180, occasional)
- MAPKAPK3 (MAPK activated protein kinase 3): patterned macular dystrophy 3 (OMIM:617111, very rare)
- C1QTNF5 (C1q and TNF related 5): Late-onset retinal degeneration (ORPHA:67042, frequent); late-onset retinal degeneration (OMIM:605670)
- ABCC6 (ATP binding cassette subfamily C member 6): autosomal recessive inherited pseudoxanthoma elasticum (OMIM:264800, 17/50); Generalized arterial calcification of infancy (ORPHA:51608, very rare); Pseudoxanthoma elasticum (ORPHA:758, occasional)
- TIMP3 (TIMP metallopeptidase inhibitor 3): Sorsby fundus dystrophy (ORPHA:59181, frequent)
- CFHR1 (complement factor H related 1): age related macular degeneration 1 (OMIM:603075, very rare)
- CLEC3B (C-type lectin domain family 3 member B): macular dystrophy, retinal, 4 (OMIM:619977, 2/6)
- CFHR3 (complement factor H related 3): age related macular degeneration 1 (OMIM:603075, very rare)
- CFH (complement factor H): Autosomal dominant drusen (ORPHA:75376, occasional)
- APOE (apolipoprotein E): age related macular degeneration 1 (OMIM:603075, very rare)

Phenotype: Choroidal neovascularization
Choroidal neovascularization (CNV) is the inward growth of new blood vessels arising from the choriocapillaris. Depending on the stage of development, they can be external (type 1 NV) or internal (type 2 NV) to the retinal pigment epithelium.
Identifier: HP:0011506
Synonyms: Choroidal neovascular membrane
Parent terms: is a Abnormal choroid morphology; is a Abnormal macular morphology
